Organism: Canis lupus familiaris
Source: Gene Ontology annotations
Aspect: molecular function
Evidence codes: IBA biological aspect of ancestor; IEA electronic annotation; ISS sequence or structural similarity

Genes annotated directly (3):
- TMC4 (transmembrane channel like 4): enables, IBA
- CLCN2: enables, IEA; IBA
- CLCN1: enables, IEA; ISS; IBA

Genes annotated directly: enables, IEA (5):
- CLCN4
- CLCN5
- CLCNK
- CLCN3
- CLCN6

GO term: voltage-gated chloride channel activity
Enables the transmembrane transfer of a chloride ion by a voltage-gated channel. A voltage-gated channel is a channel whose open state is dependent on the voltage across the membrane in which it is embedded.
Identifier: GO:0005247
Synonyms: voltage gated chloride channel activity; voltage-dependent chloride channel activity
Parent terms: is a chloride channel activity; is a voltage-gated monoatomic anion channel activity
